# Healthy Kupffer Cells 1 Seidman Et Al. 2020

Organism: Homo sapiens
Source: Enrichr library MAGNET 2023
Set type: genes differentially expressed in disease samples or models against controls
Resource: https://magnet-winterlab.herokuapp.com/

Genes (522):
ABCA1, ABCB4, ABCC10, ABCC3, ABTB3, ACOT1, ACOT2, ACP5, ACTN1, ACY1, ACY3, ADA, ADAM33, ADAMDEC1, ADCY3, ADCY4, ADGB, ADGRE1, ADM, ADPGK, ADRB1, AFMID, AGMO, AGTRAP, AHRR,
AIF1, ALAS2, ALDH18A1, ALDH2, ANAPC15, ANGPTL7, ANK2, ANKRD24, ANO6, AOAH, APOC1, APOE, ARAP2, ARG2, ARHGAP19, ARHGAP21, ARHGEF5, ASB2, ASNS, ASPA, ATXN1, B3GALNT1, B4GALT6, BANK1, BBS7,
BCO2, BEND4, BEND6, BLVRB, BMPR1A, BST2, C1QA, C1QB, C1QC, C2, C4B, C6, CABLES1, CABYR, CALML4, CAMKK1, CBR1, CCDC106, CCDC125, CCDC148, CCL24, CCR3, CCSAP, CD163, CD164,
CD207, CD300E, CD300LD, CD302, CD38, CD55, CD5L, CD81, CD83, CD86, CDC42BPG, CDH5, CDKN2A, CDR2, CELA1, CENPV, CERS4, CFAP126, CFH, CFP, CHAD, CHN2, CHP2, CHPF, CLEC1B,
CLEC4F, CLEC9A, CLSTN1, CMBL, CMTM4, CNRIP1, COL11A2, COL20A1, COLEC12, COPZ2, COQ7, CORO6, CPEB3, CPLX2, CPNE8, CPQ, CRACR2B, CREG1, CRIP2, CRYBA4, CSRP1, CTNND1, CTSB, CTSF, CTSL,
CTTN, CXCL1, CXCL13, CXCL2, CYSTM1, DAB2, DBNDD2, DCBLD1, DDX60, DGKE, DHRS1, DIP2C, DLC1, DMWD, DNAJB13, DOK2, DPY19L3, DST, DTD2, DUSP10, DYSF, ECM1, EHD1, ENPP1, ENPP4,
ENPP5, ENTPD1, EPB41L3, EPHX1, EPM2A, EPN2, EPOR, ETS2, EVA1B, EXOC3L4, FABP7, FAM110B, FAM135A, FAM13A, FAM167A, FAN1, FCGRT, FER, FGD6, FGFR1, FIGNL2, FKBP5, FKBP9, FMNL2, FNDC10,
FOLR2, FPR1, FPR2, FRMD4B, FSD2, FXYD2, GABBR1, GADD45G, GALNT3, GBGT1, GDF15, GDPD1, GDPD5, GFRA2, GKAP1, GMNN, GNS, GPM6B, GPR55, GPRC5C, GPX3, GPX7, GSTM5, GTF2IRD1, GUCA1A,
H1-2, H2AC25, HAP1, HBEGF, HCAR2, HDAC9, HEBP1, HELZ2, HEY1, HFE, HGD, HIC1, HILPDA, HK3, HMOX1, HPGD, HPN, HS6ST1, HYAL4, HYAL6P, ICOS, ID1, ID3, IER3, IFITM10,
IFT43, IGF1, IL10, IL18, IL18BP, IL1A, IL1B, IL36R, IL6, IMPDH1, ITGA9, ITSN1, JADE2, JDP2, JUP, KCNA2, KCNG2, KCNJ10, KCNJ16, KCNJ9, KCNK13, KCNQ1, KCP, KIF19, KIF23,
KIF5A, KIF7, KIFC3, KISS1R, KLHL13, KLRK1, KSR2, LARGE1, LBP, LEPR, LGMN, LILRA5, LMTK1, LRATD1, LRFN3, LRRC27, LTC4S, LY6G6D, LY6G6E, LYPLAL1, MAG, MAML2, MAMLD1, MAP1LC3A, MAPRE3,
MARCKSL1, MARCO, MBLAC1, MEIS3, MERTK, MFHAS1, MGMT, MICALL2, MID2, MLKL, MMP27, MPZL1, MRAP, MRC1, MYBPC1, MYO10, MYO9A, MYOM1, NAGK, NBEA, NCK2, NCOA4, NENF, NID2, NINJ1,
NPHP1, NPL, NR1H3, NRIP1, NTHL1, NUDT16, OASL, OPLAH, OPTN, OTUB2, OTUD7B, P2RY12, P2RY13, P4HA2, PALB2, PAOX, PAQR9, PCOLCE2, PCYOX1, PDE4B, PDE8A, PDGFC, PDGFRL, PDLIM4, PER2,
PER3, PHACTR1, PHF21B, PIGZ, PIK3R1, PITPNC1, PKP4, PLA2G4A, PLAAT3, PLEKHG4, PLOD1, PLTP, PMP22, POGLUT3, POLA1, PON3, POSTN, POU6F1, PPM1N, PPP1R9A, PROCR, PRR7, PRUNE2, PSD3, PTGER2,
PTGIS, PTGS1, PTK2, PTPDC1, PTPRM, PXDC1, PYGB, PYROXD2, QPRT, RAB20, RAC3, RAPGEF5, RAVER2, RBFOX3, RCAN1, RGL1, RGL3, RHOB, RHOBTB1, RIC3, RILPL1, RIMS3, RIMS4, RIPPLY3, RNASEL,
RND1, RNF128, RNF141, RNF180, ROPN1L, RRAS2, RTEL1, RXRA, RYK, SAMD4A, SASH1, SBF2, SCAMP5, SCARF1, SCIMP, SCN1B, SDC2, SDC3, SEMA4C, SEMA6D, SESN2, SFMBT1, SGTB, SH3BGRL2, SH3BP5,
SHE, SIGLEC1, SLC12A2, SLC12A7, SLC14A1, SLC15A3, SLC16A9, SLC1A2, SLC1A3, SLC22A17, SLC22A23, SLC25A33, SLC27A6, SLC29A1, SLC38A6, SLC40A1, SLC45A3, SLC46A1, SLC48A1, SLC4A8, SLC5A11, SLC67A1, SLC7A8, SLC9A5, SLC9A9,
SLCO2A1, SLIT1, SMAGP, SMC1B, SMPD5, SNN, SNRPN, SNTA1, SNURF, SNX11, SNX24, SNX25, SOD1, SPACA9, SPART, SPATS2, SPEF1, SPIC, SPIRE1, SPRED3, SRC, ST3GAL5, ST3GAL6, ST6GALNAC2, STAB2,
STAG3, STARD13, STAU2, STON2, SULT1A1, SYN1, SYNGAP1, SYP, SYT3, TANC1, TANC2, TCF7L1, TCF7L2, TCN2, TCTN2, TEF, TEX14, TFEC, TGFB3, TGFBR3L, TGM1, TGM2, THNSL2, THRB, TIMD4,
TIMM23, TK1, TMC3, TMC8, TMCC3, TMEM106C, TMEM117, TMEM132A, TMEM140, TMEM200B, TMEM221, TMEM26, TMEM37, TMEM38A, TMEM86A, TMPRSS4, TMTC1, TNFAIP2, TOMT, TREML4, TRIB3, TRIM47, TRPM2, TRPV4, TSEN2,
TSHZ3, TSKU, TSPAN15, TSPAN4, TSPAN9, TTC8, TTYH2, TXNRD1, ULK2, UST, VAMP5, VCAM1, VSIG4, WDFY3, WTIP, WWP1, ZBTB4, ZCCHC14, ZDHHC14, ZFP69, ZFP90, ZHX2
